# larval abdominal A-subperineurial glial cell

Organism: Drosophila melanogaster
Source: Alliance of Genome Resources curated wild-type expression

A-subperineurial glial cell located in an abdominal neuromere. It is found near the anterior border of its neuromere, around 20-30% along the medio-lateral axis (Ito et al., 1995). It develops from neuroblast NB1-1 of the abdomen (Beckervordersandforth et al., 2008).

Genes expressed here (1):
- hkb (huckebein): (embryonic stage 17, in situ reporter) PMID:8734499

Identifier: FBbt:00001267
Synonyms: A glial cell of abdomen; A subperineurial glial cell of abdomen; A-subperineurial glial cell of abdomen; larval abdominal A-SPG
Parent terms: is a larval A-subperineurial glial cell; is a ventral ectoderm derivative; part of nervous system of embryonic/larval abdomen; part of larval abdominal neuromere
